# MP:0002969 impaired social transmission of food preference

Organism: Mus musculus
Source: Enrichr library MGI Mammalian Phenotype 2017
Set type: genes associated with a phenotype

Genes (10):
Kcnab1, Syn1, Cacna1b, Camkk2, Itpr3, Rasgrf1, Syn3, Tbr1, Nrep, Hprt1
